negative regulation of extrinsic apoptotic signaling pathway (GO:2001237)
Homo sapiens, miEAA, GO Annotations indirect mature

microRNAs (557):
hsa-let-7a-5p, hsa-let-7b-5p, hsa-let-7c-5p, hsa-let-7d-5p, hsa-let-7e-5p, hsa-let-7f-5p, hsa-let-7g-5p, hsa-let-7i-5p, hsa-miR-1-3p, hsa-miR-1-5p, hsa-miR-101-3p, hsa-miR-105-5p, hsa-miR-106a-5p, hsa-miR-106b-5p, hsa-miR-10a-3p, hsa-miR-10b-5p, hsa-miR-1205, hsa-miR-1206, hsa-miR-1207-3p, hsa-miR-1236-3p, hsa-miR-124-3p, hsa-miR-1249-5p, hsa-miR-1252-3p, hsa-miR-125a-3p, hsa-miR-125b-5p,
hsa-miR-1261, hsa-miR-1273h-5p, hsa-miR-1275, hsa-miR-1276, hsa-miR-1277-5p, hsa-miR-128-3p, hsa-miR-1283, hsa-miR-129-5p, hsa-miR-1298-5p, hsa-miR-1303, hsa-miR-1305, hsa-miR-130a-3p, hsa-miR-130b-3p, hsa-miR-130b-5p, hsa-miR-132-3p, hsa-miR-1321, hsa-miR-1322, hsa-miR-133a-3p, hsa-miR-133b, hsa-miR-1343-3p, hsa-miR-135a-5p, hsa-miR-135b-3p, hsa-miR-135b-5p, hsa-miR-138-5p, hsa-miR-139-5p,
hsa-miR-140-3p, hsa-miR-140-5p, hsa-miR-142-3p, hsa-miR-1468-3p, hsa-miR-147a, hsa-miR-148a-3p, hsa-miR-148b-3p, hsa-miR-149-3p, hsa-miR-155-3p, hsa-miR-155-5p, hsa-miR-15b-5p, hsa-miR-16-2-3p, hsa-miR-16-5p, hsa-miR-17-5p, hsa-miR-181a-5p, hsa-miR-181c-5p, hsa-miR-182-5p, hsa-miR-1827, hsa-miR-185-5p, hsa-miR-186-3p, hsa-miR-186-5p, hsa-miR-18b-5p, hsa-miR-190a-3p, hsa-miR-190a-5p, hsa-miR-190b-5p,
hsa-miR-1910-3p, hsa-miR-192-5p, hsa-miR-193a-3p, hsa-miR-193b-3p, hsa-miR-195-3p, hsa-miR-196a-5p, hsa-miR-197-3p, hsa-miR-1972, hsa-miR-198, hsa-miR-199a-3p, hsa-miR-199a-5p, hsa-miR-19a-3p, hsa-miR-19b-3p, hsa-miR-200b-3p, hsa-miR-200c-3p, hsa-miR-202-3p, hsa-miR-202-5p, hsa-miR-203a-3p, hsa-miR-204-3p, hsa-miR-204-5p, hsa-miR-205-3p, hsa-miR-205-5p, hsa-miR-20a-5p, hsa-miR-20b-5p, hsa-miR-21-5p,
hsa-miR-211-3p, hsa-miR-211-5p, hsa-miR-2110, hsa-miR-2115-3p, hsa-miR-2117, hsa-miR-214-5p, hsa-miR-215-5p, hsa-miR-216a-3p, hsa-miR-217-5p, hsa-miR-218-5p, hsa-miR-222-3p, hsa-miR-223-5p, hsa-miR-2278, hsa-miR-23b-3p, hsa-miR-24-3p, hsa-miR-2467-3p, hsa-miR-26a-1-3p, hsa-miR-26a-5p, hsa-miR-26b-3p, hsa-miR-26b-5p, hsa-miR-27a-3p, hsa-miR-27b-3p, hsa-miR-28-5p, hsa-miR-296-3p, hsa-miR-297,
hsa-miR-299-3p, hsa-miR-29a-3p, hsa-miR-29b-3p, hsa-miR-29c-3p, hsa-miR-301a-3p, hsa-miR-301b-3p, hsa-miR-302a-5p, hsa-miR-3065-5p, hsa-miR-30a-3p, hsa-miR-30a-5p, hsa-miR-30b-3p, hsa-miR-30c-1-3p, hsa-miR-30c-2-3p, hsa-miR-30c-5p, hsa-miR-30e-5p, hsa-miR-31-5p, hsa-miR-3117-3p, hsa-miR-3117-5p, hsa-miR-3121-3p, hsa-miR-3122, hsa-miR-3125, hsa-miR-3133, hsa-miR-3134, hsa-miR-3148, hsa-miR-3149,
hsa-miR-3150b-3p, hsa-miR-3153, hsa-miR-3154, hsa-miR-3156-5p, hsa-miR-3160-3p, hsa-miR-3160-5p, hsa-miR-3161, hsa-miR-3162-3p, hsa-miR-3163, hsa-miR-3169, hsa-miR-3175, hsa-miR-3190-5p, hsa-miR-3197, hsa-miR-32-3p, hsa-miR-32-5p, hsa-miR-320a-3p, hsa-miR-320c, hsa-miR-324-5p, hsa-miR-326, hsa-miR-330-5p, hsa-miR-331-3p, hsa-miR-335-5p, hsa-miR-338-3p, hsa-miR-33a-3p, hsa-miR-33a-5p,
hsa-miR-33b-5p, hsa-miR-340-5p, hsa-miR-342-3p, hsa-miR-346, hsa-miR-34a-5p, hsa-miR-34c-3p, hsa-miR-3529-3p, hsa-miR-3529-5p, hsa-miR-3606-3p, hsa-miR-3609, hsa-miR-361-5p, hsa-miR-3611, hsa-miR-3612, hsa-miR-3613-3p, hsa-miR-3616-5p, hsa-miR-3617-5p, hsa-miR-3620-3p, hsa-miR-365a-3p, hsa-miR-3662, hsa-miR-3665, hsa-miR-3666, hsa-miR-3674, hsa-miR-3680-3p, hsa-miR-3681-3p, hsa-miR-3685,
hsa-miR-3689a-3p, hsa-miR-3689b-3p, hsa-miR-3689c, hsa-miR-3689d, hsa-miR-371b-5p, hsa-miR-373-3p, hsa-miR-373-5p, hsa-miR-376c-3p, hsa-miR-377-5p, hsa-miR-378a-5p, hsa-miR-379-3p, hsa-miR-379-5p, hsa-miR-380-3p, hsa-miR-381-3p, hsa-miR-384, hsa-miR-3913-5p, hsa-miR-3916, hsa-miR-3919, hsa-miR-3924, hsa-miR-3926, hsa-miR-3927-3p, hsa-miR-3929, hsa-miR-3938, hsa-miR-410-3p, hsa-miR-411-3p,
hsa-miR-421, hsa-miR-424-3p, hsa-miR-425-3p, hsa-miR-4257, hsa-miR-4265, hsa-miR-4270, hsa-miR-4271, hsa-miR-4273, hsa-miR-4276, hsa-miR-4284, hsa-miR-429, hsa-miR-4292, hsa-miR-4295, hsa-miR-4296, hsa-miR-4300, hsa-miR-4302, hsa-miR-4306, hsa-miR-4307, hsa-miR-4310, hsa-miR-4311, hsa-miR-4322, hsa-miR-4418, hsa-miR-4435, hsa-miR-4436a, hsa-miR-4438,
hsa-miR-4441, hsa-miR-4443, hsa-miR-4450, hsa-miR-4458, hsa-miR-4469, hsa-miR-4478, hsa-miR-4480, hsa-miR-4484, hsa-miR-4495, hsa-miR-4500, hsa-miR-450a-1-3p, hsa-miR-450b-5p, hsa-miR-4510, hsa-miR-4524a-3p, hsa-miR-4524b-3p, hsa-miR-4525, hsa-miR-4528, hsa-miR-4534, hsa-miR-4537, hsa-miR-454-3p, hsa-miR-455-3p, hsa-miR-4637, hsa-miR-4638-3p, hsa-miR-4643, hsa-miR-4644,
hsa-miR-4646-5p, hsa-miR-4649-3p, hsa-miR-4650-5p, hsa-miR-4655-5p, hsa-miR-466, hsa-miR-4662a-3p, hsa-miR-4665-5p, hsa-miR-4667-5p, hsa-miR-4668-3p, hsa-miR-4668-5p, hsa-miR-4671-3p, hsa-miR-4684-5p, hsa-miR-4690-5p, hsa-miR-4693-3p, hsa-miR-4696, hsa-miR-4698, hsa-miR-4700-5p, hsa-miR-4711-3p, hsa-miR-4716-3p, hsa-miR-4717-5p, hsa-miR-4723-5p, hsa-miR-4725-3p, hsa-miR-4728-5p, hsa-miR-4729, hsa-miR-4739,
hsa-miR-4747-5p, hsa-miR-4753-3p, hsa-miR-4753-5p, hsa-miR-4755-5p, hsa-miR-4756-5p, hsa-miR-4759, hsa-miR-4762-5p, hsa-miR-4775, hsa-miR-4778-3p, hsa-miR-4779, hsa-miR-4784, hsa-miR-4786-3p, hsa-miR-4789-3p, hsa-miR-4793-3p, hsa-miR-4795-5p, hsa-miR-4797-5p, hsa-miR-483-3p, hsa-miR-484, hsa-miR-485-3p, hsa-miR-485-5p, hsa-miR-487b-3p, hsa-miR-488-5p, hsa-miR-490-3p, hsa-miR-491-5p, hsa-miR-493-3p,
hsa-miR-5000-3p, hsa-miR-5003-3p, hsa-miR-5003-5p, hsa-miR-5006-3p, hsa-miR-5010-3p, hsa-miR-5010-5p, hsa-miR-5011-5p, hsa-miR-503-3p, hsa-miR-503-5p, hsa-miR-504-5p, hsa-miR-505-3p, hsa-miR-507, hsa-miR-509-3-5p, hsa-miR-509-5p, hsa-miR-511-3p, hsa-miR-513a-3p, hsa-miR-513c-3p, hsa-miR-515-5p, hsa-miR-518a-5p, hsa-miR-5193, hsa-miR-5196-5p, hsa-miR-5197-3p, hsa-miR-519a-3p, hsa-miR-519b-3p, hsa-miR-519c-3p,
hsa-miR-519d-3p, hsa-miR-519e-5p, hsa-miR-526b-3p, hsa-miR-527, hsa-miR-539-3p, hsa-miR-539-5p, hsa-miR-545-3p, hsa-miR-548ac, hsa-miR-548ag, hsa-miR-548aj-5p, hsa-miR-548an, hsa-miR-548au-3p, hsa-miR-548aw, hsa-miR-548bb-3p, hsa-miR-548c-3p, hsa-miR-548d-3p, hsa-miR-548e-5p, hsa-miR-548f-5p, hsa-miR-548g-5p, hsa-miR-548h-3p, hsa-miR-548q, hsa-miR-548s, hsa-miR-548x-5p, hsa-miR-548z, hsa-miR-551b-5p,
hsa-miR-552-3p, hsa-miR-557, hsa-miR-5571-3p, hsa-miR-5580-3p, hsa-miR-5586-3p, hsa-miR-5591-5p, hsa-miR-567, hsa-miR-5680, hsa-miR-5692a, hsa-miR-5696, hsa-miR-5698, hsa-miR-570-3p, hsa-miR-5700, hsa-miR-573, hsa-miR-574-5p, hsa-miR-576-5p, hsa-miR-579-3p, hsa-miR-583, hsa-miR-586, hsa-miR-587, hsa-miR-589-3p, hsa-miR-590-3p, hsa-miR-591, hsa-miR-599, hsa-miR-602,
hsa-miR-603, hsa-miR-6074, hsa-miR-6077, hsa-miR-6080, hsa-miR-6083, hsa-miR-6086, hsa-miR-6126, hsa-miR-6127, hsa-miR-6129, hsa-miR-6130, hsa-miR-6133, hsa-miR-6134, hsa-miR-615-3p, hsa-miR-616-5p, hsa-miR-6165, hsa-miR-623, hsa-miR-625-5p, hsa-miR-629-5p, hsa-miR-637, hsa-miR-641, hsa-miR-642b-5p, hsa-miR-648, hsa-miR-6499-3p, hsa-miR-650, hsa-miR-651-3p,
hsa-miR-651-5p, hsa-miR-6510-5p, hsa-miR-6511a-5p, hsa-miR-6512-3p, hsa-miR-6513-5p, hsa-miR-6514-3p, hsa-miR-6516-5p, hsa-miR-657, hsa-miR-660-3p, hsa-miR-664a-3p, hsa-miR-664b-3p, hsa-miR-665, hsa-miR-6720-5p, hsa-miR-6726-5p, hsa-miR-6731-5p, hsa-miR-6733-3p, hsa-miR-6733-5p, hsa-miR-6734-5p, hsa-miR-6739-3p, hsa-miR-6739-5p, hsa-miR-6742-3p, hsa-miR-6748-5p, hsa-miR-675-3p, hsa-miR-6750-3p, hsa-miR-6754-5p,
hsa-miR-6756-5p, hsa-miR-6758-5p, hsa-miR-6759-5p, hsa-miR-6760-5p, hsa-miR-6765-5p, hsa-miR-6766-5p, hsa-miR-6768-3p, hsa-miR-6768-5p, hsa-miR-6770-5p, hsa-miR-6771-3p, hsa-miR-6777-5p, hsa-miR-6778-3p, hsa-miR-6779-5p, hsa-miR-6780a-5p, hsa-miR-6780b-5p, hsa-miR-6783-3p, hsa-miR-6783-5p, hsa-miR-6784-3p, hsa-miR-6785-5p, hsa-miR-6786-3p, hsa-miR-6788-5p, hsa-miR-6791-5p, hsa-miR-6793-5p, hsa-miR-6794-5p, hsa-miR-6795-3p,
hsa-miR-6796-5p, hsa-miR-6797-5p, hsa-miR-6799-5p, hsa-miR-6806-5p, hsa-miR-6807-3p, hsa-miR-6809-3p, hsa-miR-6811-3p, hsa-miR-6818-5p, hsa-miR-6825-5p, hsa-miR-6826-3p, hsa-miR-6828-5p, hsa-miR-6831-5p, hsa-miR-6832-3p, hsa-miR-6840-3p, hsa-miR-6847-3p, hsa-miR-6849-3p, hsa-miR-6851-5p, hsa-miR-6852-5p, hsa-miR-6856-5p, hsa-miR-6857-5p, hsa-miR-6859-5p, hsa-miR-6861-5p, hsa-miR-6862-3p, hsa-miR-6864-5p, hsa-miR-6865-3p,
hsa-miR-6866-5p, hsa-miR-6867-5p, hsa-miR-6868-3p, hsa-miR-6870-5p, hsa-miR-6871-5p, hsa-miR-6878-5p, hsa-miR-6880-5p, hsa-miR-6883-3p, hsa-miR-6883-5p, hsa-miR-6884-5p, hsa-miR-6887-3p, hsa-miR-6888-3p, hsa-miR-6889-5p, hsa-miR-7-1-3p, hsa-miR-7-2-3p, hsa-miR-7-5p, hsa-miR-7106-5p, hsa-miR-7109-3p, hsa-miR-7111-5p, hsa-miR-7155-5p, hsa-miR-7156-5p, hsa-miR-7157-5p, hsa-miR-7159-5p, hsa-miR-7160-5p, hsa-miR-744-5p,
hsa-miR-7515, hsa-miR-760, hsa-miR-765, hsa-miR-766-5p, hsa-miR-7843-3p, hsa-miR-7847-3p, hsa-miR-7853-5p, hsa-miR-7975, hsa-miR-7977, hsa-miR-8063, hsa-miR-8068, hsa-miR-8076, hsa-miR-8082, hsa-miR-8083, hsa-miR-8084, hsa-miR-8085, hsa-miR-8089, hsa-miR-8485, hsa-miR-877-5p, hsa-miR-885-5p, hsa-miR-887-5p, hsa-miR-891b, hsa-miR-892b, hsa-miR-920, hsa-miR-92a-2-5p,
hsa-miR-92a-3p, hsa-miR-92b-3p, hsa-miR-93-5p, hsa-miR-939-3p, hsa-miR-95-5p, hsa-miR-96-5p, hsa-miR-98-5p
